Organism: Caenorhabditis elegans
Source: WormBase anatomy annotations

Genes expressed here (17):
- unc-6 (Netrin unc-6): WBPaper00002378 | enriched, WBPaper00066550
- mab-5 (Homeobox protein mab-5): WBPaper00060123; WBPaper00062521
- cfi-1 (AT-rich interactive domain-containing protein cfi-1): WBPaper00051453
- exc-7 (RRM domain-containing protein): WBPaper00058767 | enriched, WBPaper00061651
- unc-3 (Transcription factor unc-3): WBPaper00059042
- del-1 (Amiloride-sensitive sodium channel subunit alpha;Degenerin del-1): WBPaper00051453
- ace-2 (Carboxylic ester hydrolase): WBPaper00049020
- lin-39 (Homeobox protein lin-39): WBPaper00059042; WBPaper00060123; WBPaper00062521 | enriched, WBPaper00066550
- unc-4 (Homeobox protein unc-4): WBPaper00060123 | enriched, WBPaper00061651
- dbl-1 (Protein dbl-1): WBPaper00003401 | enriched, WBPaper00066550
- unc-62 (Homeobox protein unc-62): WBPaper00060123 | enriched, WBPaper00061651
- bnc-1 (Basonuclin zinc finger protein homolog): WBPaper00051453 | enriched, WBPaper00061651
- lin-41 (Protein lin-41): WBPaper00061922
- cho-1 (High-affinity choline transporter 1): WBPaper00049020 | enriched, WBPaper00061651
- pag-3 (Zinc finger protein GFI1 homolog pag-3): WBPaper00002800; WBPaper00005229
- unc-17 (Vesicular acetylcholine transporter unc-17): WBPaper00049020
- acr-2 (Acetylcholine receptor subunit beta-type acr-2): WBPaper00060815 | enriched, WBPaper00061651

Genes expressed here: WBPaper00060123 (19):
ceh-82, zfh-2, ceh-38, ceh-20, ceh-88, ceh-74, ceh-21, mec-3, ceh-13, ceh-58, ceh-30, ceh-44, nsy-7, ceh-100, ceh-41, ceh-39, ceh-18, ceh-48, ceh-89

Genes expressed here: enriched, WBPaper00061651 (68):
- ZC155.2 (Histone H2A/H2B/H3 domain-containing protein)
- unc-80 (Protein unc-80)
- cle-1 (Collagen alpha-1(XVIII) chain;Endostatin domain-containing protein;Fibronectin type-III domain-containing protein)
- nlp-13 (Neuropeptide-Like Protein)
- Y43F8B.2 (GSKIP domain-containing protein)
- eat-6 (Sodium/potassium-transporting ATPase subunit alpha)
- enol-1 (Enolase)
- gpd-2 (Glyceraldehyde-3-phosphate dehydrogenase 2)
- unc-41 (Putative stoned B-like protein)
- T10B5.4 (N-acetyltransferase domain-containing protein;aralkylamine N-acetyltransferase)
- nlp-9 (Neuropeptide-Like Protein)
- tpan-1 (Antitoxin)
- tos-1 (Target Of Splicing)
- nssp-12 (Neuropeptide-Like Protein)
- K07C11.7 (Calcineurin-like phosphoesterase domain-containing protein;UPF0046 protein K07C11.7)
- vps-25 (Vacuolar protein-sorting-associated protein 25)
- twk-40 (Potassium channel domain-containing protein)
- glb-22 (GLOBIN domain-containing protein;Globin domain-containing protein)
- nlp-21 (Neuropeptide-Like Protein)
- his-24 (Histone 24)
- mfsd-6 (Major facilitator superfamily associated domain-containing protein)
- unc-69 (Short coiled-coil protein;Short coiled-coil protein homolog)
- aldo-1 (Fructose-bisphosphate aldolase 1)
- rab-3 (Ras-related protein Rab-3)
- his-72 (Histone H3.3 type 2)
- twk-43 (Potassium channel domain-containing protein)
- nlp-71 (Neuropeptide-Like Protein)
- ric-4 (Synaptosomal-associated protein)
- soem-1 (Protein soem-1)
- F08D12.12 (RING-type domain-containing protein)
- nssp-78 (Accessory protein 7b;Zf-C5HC2 domain-containing protein)
- oaz-1 (Ornithine decarboxylase antizyme)
- W05H12.1 (Activin_recp domain-containing protein)
- gem-4 (Nicotinic receptor-associated protein 1)
- lgc-36 (Ligand-Gated ion Channel)
- Y119C1B.3 (Transmembrane protein 26)
- nanp-1 (Phosphoglycolate phosphatase)
- xbp-1 (X-box-binding protein 1)
- hex-1 (Beta-hexosaminidase A)
- oig-5 (Ig-like domain-containing protein)
- hsp-70 (Heat shock protein 70)
- C08G9.1 (Activin_recp domain-containing protein)
- F38B6.2 (uncharacterized protein)
- kin-1 (cAMP-dependent protein kinase catalytic subunit)
- pck-1 (Phosphoenolpyruvate carboxykinase)
- snt-1 (C2 domain-containing protein;Synaptotagmin-1)
- tent-5 (polynucleotide adenylyltransferase)
- K09F6.13 (Nuclear receptor domain-containing protein)
- C30E1.9 (ncRNA)
- twk-30 (Fibronectin type-III domain-containing protein)
- gpr-158 (G-protein coupled receptors family 3 profile domain-containing protein)
- twk-48 (Potassium channel domain-containing protein)
- tsp-7 (Tetraspanin)
- cpx-1 (Putative complexin-1)
- F47D12.3 (BTB/POZ domain-containing protein)
- unc-115 (Actin-binding lim zn-finger protein limatin involved in axon guidance)
- ttr-52 (Transthyretin-like protein 52)
- F32B4.5 (KCTD8/12/16 H1 domain-containing protein)
- K09F6.10 (DNA-directed DNA polymerase)
- ftt-2 (14-3-3 domain-containing protein;14-3-3-like protein 2)
- Y55B1BR.6 (Ovule protein)
- Y53F4B.51 (uncharacterized protein)
- K09E4.4 (Alpha-N-acetylglucosaminidase)
- T28D6.5 (CUB domain-containing protein)
- mec-12 (Detyrosinated tubulin alpha-3 chain)
- VM106R.1 (BTB domain-containing protein)
- twk-49 (Potassium channel domain-containing protein)
- frm-1 (Moesin/ezrin/radixin homolog 1)

Genes expressed here: enriched, WBPaper00061651; WBPaper00066550 (24):
- blos-2 (Biogenesis of lysosome-related organelles complex 1 subunit 2)
- C01C4.3 (Protein kinase domain-containing protein;Putative serine/threonine-protein kinase C01C4.3)
- C13A2.12 (Trichohyalin)
- F08G5.3 (BMERB domain-containing protein;Mnd1 domain-containing protein)
- F22B5.4 (Mitochondrial cytochrome c oxidase subunit VIa)
- F38B6.17 (ncRNA)
- F43C9.2 (Calmodulin;EF-hand domain-containing protein)
- F52A8.3 (uncharacterized protein)
- gar-2 (G-protein coupled receptors family 1 profile domain-containing protein;Muscarinic acetylcholine receptor gar-2)
- hsp-16.11 (Heat shock protein Hsp-16.1/Hsp-16.11)
- lgc-31 (Neur_chan_memb domain-containing protein;Neurotransmitter-gated ion-channel transmembrane domain-containing protein)
- lin-15A (Protein lin-15A)
- lin-15B (Protein lin-15B)
- madd-4 (Protein madd-4)
- nlp-15 (Neuropeptide-Like Protein)
- nlp-58 (Neuropeptide-Like Protein)
- pqn-52 (DUF1080 domain-containing protein)
- sfrp-1 (NTR domain-containing protein;Secreted frizzled-related protein 1;Secreted frizzled-related protein 5-like)
- T19C3.3 (uncharacterized protein)
- tba-2 (Tubulin alpha-2 chain)
- unc-54 (Myosin-4)
- W02C12.2 (CX3C2 protein;Proteolipid protein 2)
- ZK622.5 (Cadherin domain-containing protein)
- zyx-1 (Zyxin)

Genes expressed here: enriched, WBPaper00066550 (73):
- apl-1 (Amyloid-beta-like protein)
- B0563.18 (Transposase)
- ben-1 (Tubulin beta chain)
- C04E6.7 (HAD family phosphatase)
- C05C12.6 (uncharacterized protein)
- C06G3.3 (uncharacterized protein)
- C09G1.4 (uncharacterized protein)
- C15H9.9 (Protein sleepless)
- C44H4.6 (Protein kinase domain-containing protein)
- C47E8.3 (G-protein coupled receptors family 1 profile domain-containing protein)
- ccb-2 (SH3 domain-containing protein)
- ccep-135 (uncharacterized protein)
- cpna-5 (Copine family protein 5)
- DH11.5 (C2 domain-containing protein)
- dmsr-5 (G-protein coupled receptors family 1 profile domain-containing protein)
- F36G3.2 (GNAT family N-acetyltransferase)
- F36H9.7 (UPAR/Ly6 domain-containing protein)
- F46A8.13 (ncRNA)
- F57B1.5 (MARVEL domain-containing protein)
- far-1 (Fatty-acid and retinol-binding protein 1)
- feh-1 (Amyloid beta A4 precursor protein-binding family B member 2-like;Protein Fe65 homolog)
- flp-32 (FMRF-Like Peptide)
- flp-9 (KPSFVRF-amide 2)
- gnrr-4 (G-protein coupled receptors family 1 profile domain-containing protein)
- hsp-16.2 (Heat shock protein hsp-16.2;SHSP domain-containing protein)
- hsp-16.41 (Heat shock protein Hsp-16.41)
- hsp-16.48 (Heat shock protein Hsp-16.48/Hsp-16.49)
- hum-1 (Unconventional myosin-Ie)
- jnk-1 (Stress-activated protein kinase jnk-1)
- K02A2.5 (uncharacterized protein)
- K09F6.9 (Major sperm protein)
- kpc-1 (Furin-like protease kpc-1)
- kvs-1 (BTB domain-containing protein)
- lact-5 (Beta-lactamase-related domain-containing protein)
- linc-35 (ncRNA)
- lron-10 (eLRR (extracellular Leucine-Rich Repeat) ONly)
- M03F8.6 (Neur_chan_LBD domain-containing protein)
- marc-5 (RING-CH-type domain-containing protein)
- mig-1 (Frizzled-4)
- ncam-1 (NCAM (neural cell adhesion molecule) homolog)
- nssp-19 (Neuropeptide-Like Protein)
- nte-1 (Patatin-like phospholipase domain-containing protein ZK370.4)
- pdhk-2 (putative)
- R53.5 (Peroxiredoxin-like 2A)
- rfip-1 (FIP-RBD domain-containing protein)
- rmh-1 (RecQ-mediated genome instability protein 1 homolog)
- rpl-15 (Large ribosomal subunit protein eL15)
- rpl-17 (Large ribosomal subunit protein uL22)
- rpl-26 (Large ribosomal subunit protein uL24)
- rplp-0 (Large ribosomal subunit protein uL10)
- rps-5 (Small ribosomal subunit protein uS7)
- rps-7 (Small ribosomal subunit protein eS7)
- snt-5 (C2 domain-containing protein)
- sod-4 (Extracellular superoxide dismutase;Superoxide dismutase)
- sto-5 (Band 7 domain-containing protein)
- sulp-2 (STAS domain-containing protein)
- T07F12.4 (Protein kinase domain-containing protein)
- T10C6.7 (F-box domain-containing protein)
- T13H5.1 (Receptor-type tyrosine-protein phosphatase kappa;Receptor-type tyrosine-protein phosphatase mu;protein-tyrosine-phosphatase)
- T19C4.5 (GLOBIN domain-containing protein)
- T27E4.1 (C2 domain-containing protein)
- tag-180 (VWFA domain-containing protein)
- tes-1 (uncharacterized protein)
- tlp-1 (Zinc finger protein tlp-1)
- trhr-1 (Thyrotropin-releasing hormone receptor)
- twk-7 (TWiK family of potassium channels protein 7)
- unc-43 (Calcium/calmodulin-dependent protein kinase II association-domain domain-containing protein;Calcium/calmodulin-dependent protein kinase type II)
- vab-8 (Kinesin-like protein vab-8)
- vnut-1 (Major facilitator superfamily (MFS) profile domain-containing protein)
- Y72A10A.1 (F-box domain-containing protein;F-box/FBD/LRR-repeat protein;FBD domain-containing protein)
- zig-8 (Zwei Ig domain protein zig-8)
- ZK1320.13 (Purkinje cell protein 4-like protein 1)
- ZK829.7 (Enoyl reductase (ER) domain-containing protein)

Structure: VA8
Ventral cord motor neuron, innervates ventral body muscles
Identifier: WBbt:0004653
Parent terms: is a ventral cord neuron; is a VA neuron
